Panther 2015
Homo sapiens, Enrichr library Enrichr Libraries Most Popular Genes

Set type: genes that appear most often in gene set libraries or data types
Resource: http://amp.pharm.mssm.edu/Enrichr

Genes (103):
- ACTB (actin beta)
- ACTBL2 (actin beta like 2)
- ACTG1 (actin gamma 1)
- ADCY2 (adenylate cyclase 2)
- ADCY7 (adenylate cyclase 7)
- AKT1 (AKT serine/threonine kinase 1)
- AKT2 (AKT serine/threonine kinase 2)
- AKT3 (AKT serine/threonine kinase 3)
- ARAF (A-Raf proto-oncogene, serine/threonine kinase)
- BRAF (B-Raf proto-oncogene, serine/threonine kinase)
- CDC42 (cell division cycle 42)
- CHUK (component of inhibitor of nuclear factor kappa B kinase complex)
- CREBBP (CREB binding lysine acetyltransferase)
- ELK1 (ETS transcription factor ELK1)
- FOS (Fos proto-oncogene, AP-1 transcription factor subunit)
- GNA11 (G protein subunit alpha 11)
- GNA14 (G protein subunit alpha 14)
- GNAI1 (G protein subunit alpha i1)
- GNAI2 (G protein subunit alpha i2)
- GNAI3 (G protein subunit alpha i3)
- GNAO1 (G protein subunit alpha o1)
- GNAQ (G protein subunit alpha q)
- GNB1 (G protein subunit beta 1)
- GNB2 (G protein subunit beta 2)
- GNB3 (G protein subunit beta 3)
- GNB4 (G protein subunit beta 4)
- GNG10 (G protein subunit gamma 10)
- GNG2 (G protein subunit gamma 2)
- GNG3 (G protein subunit gamma 3)
- GNG4 (G protein subunit gamma 4)
- GNG5 (G protein subunit gamma 5)
- GNG7 (G protein subunit gamma 7)
- GNG8 (G protein subunit gamma 8)
- GNGT2 (G protein subunit gamma transducin 2)
- GSK3B (glycogen synthase kinase 3 beta)
- HRAS (HRas proto-oncogene, GTPase)
- IKBKB (inhibitor of nuclear factor kappa B kinase subunit beta)
- ITPR1 (inositol 1,4,5-trisphosphate receptor type 1)
- ITPR2 (inositol 1,4,5-trisphosphate receptor type 2)
- ITPR3 (inositol 1,4,5-trisphosphate receptor type 3)
- JUN (Jun proto-oncogene, AP-1 transcription factor subunit)
- MAP2K1 (mitogen-activated protein kinase kinase 1)
- MAP2K2 (mitogen-activated protein kinase kinase 2)
- MAP2K3 (mitogen-activated protein kinase kinase 3)
- MAP2K4 (mitogen-activated protein kinase kinase 4)
- MAPK1 (mitogen-activated protein kinase 1)
- MAPK10 (mitogen-activated protein kinase 10)
- MAPK11 (mitogen-activated protein kinase 11)
- MAPK12 (mitogen-activated protein kinase 12)
- MAPK13 (mitogen-activated protein kinase 13)
- MAPK14 (mitogen-activated protein kinase 14)
- MAPK3 (mitogen-activated protein kinase 3)
- MAPK8 (mitogen-activated protein kinase 8)
- MAPK9 (mitogen-activated protein kinase 9)
- NRAS (NRAS proto-oncogene, GTPase)
- PDPK1 (3-phosphoinositide dependent protein kinase 1)
- PIK3C3 (phosphatidylinositol 3-kinase catalytic subunit type 3)
- PIK3CA (phosphatidylinositol-4,5-bisphosphate 3-kinase catalytic subunit alpha)
- PIK3CB (phosphatidylinositol-4,5-bisphosphate 3-kinase catalytic subunit beta)
- PIK3CD (phosphatidylinositol-4,5-bisphosphate 3-kinase catalytic subunit delta)
- PIK3CG (phosphatidylinositol-4,5-bisphosphate 3-kinase catalytic subunit gamma)
- PIK3R1 (phosphoinositide-3-kinase regulatory subunit 1)
- PIK3R2 (phosphoinositide-3-kinase regulatory subunit 2)
- PIK3R3 (phosphoinositide-3-kinase regulatory subunit 3)
- PLCB1 (phospholipase C beta 1)
- PLCB2 (phospholipase C beta 2)
- PLCB3 (phospholipase C beta 3)
- PLCB4 (phospholipase C beta 4)
- PLCG1 (phospholipase C gamma 1)
- PLCG2 (phospholipase C gamma 2)
- PRKACA (protein kinase cAMP-activated catalytic subunit alpha)
- PRKACB (protein kinase cAMP-activated catalytic subunit beta)
- PRKACG (protein kinase cAMP-activated catalytic subunit gamma)
- PRKAR1A (protein kinase cAMP-dependent type I regulatory subunit alpha)
- PRKAR1B (protein kinase cAMP-dependent type I regulatory subunit beta)
- PRKAR2A (protein kinase cAMP-dependent type II regulatory subunit alpha)
- PRKAR2B (protein kinase cAMP-dependent type II regulatory subunit beta)
- PRKCA (protein kinase C alpha)
- PRKCB (protein kinase C beta)
- PRKCD (protein kinase C delta)
- PRKCE (protein kinase C epsilon)
- PRKCG (protein kinase C gamma)
- PRKCH (protein kinase C eta)
- PRKCI (protein kinase C iota)
- PRKCQ (protein kinase C theta)
- PRKCZ (protein kinase C zeta)
- PRKX (protein kinase cAMP-dependent X-linked catalytic subunit)
- RAC1 (Rac family small GTPase 1)
- RAC2 (Rac family small GTPase 2)
- RAF1 (Raf-1 proto-oncogene, serine/threonine kinase)
- SHC1 (SHC adaptor protein 1)
- SNAP23 (synaptosome associated protein 23)
- SNAP25 (synaptosome associated protein 25)
- SNAP29 (synaptosome associated protein 29)
- SOS1 (SOS Ras/Rac guanine nucleotide exchange factor 1)
- SOS2 (SOS Ras/Rho guanine nucleotide exchange factor 2)
- STAT1 (signal transducer and activator of transcription 1)
- STAT3 (signal transducer and activator of transcription 3)
- STX3 (syntaxin 3)
- VAMP1 (vesicle associated membrane protein 1)
- VAMP2 (vesicle associated membrane protein 2)
- VAMP3 (vesicle associated membrane protein 3)
- VAMP8 (vesicle associated membrane protein 8)
